# ADA

Organism: Homo sapiens
Source: miEAA, miRTarBase mature

microRNAs (3):
- hsa-miR-140-5p
- hsa-miR-484
- hsa-miR-98-5p
